# autosomal recessive congenital ichthyosis 10

Organism: Danio rerio
Source: Alliance of Genome Resources disease annotations
Evidence codes: IEA electronic annotation

An autosomal recessive congenital ichthyosis characterized by generalized ichthyosis, moderade erythroderma, palmoplantar keratoderma and hypergranulosis that has material basis in homozygous mutation in the PNPLA1 gene on chromosome 6p21.

Associated genes (1):
- pnpla1 (patatin-like phospholipase domain containing 1): implicated via orthology, IEA based on PNPLA1 (Hsa), Pnpla1 (Mmu)

Identifier: DOID:0060719
Synonyms: ARCI10; Ichthyosis, PNPLA1-related; PNPLA1-RELATED CONDITION
Parent terms: is a autosomal recessive congenital ichthyosis
